Organism: Canis lupus familiaris
Source: Gene Ontology annotations
Aspect: biological process
Evidence codes: IBA biological aspect of ancestor; IEA electronic annotation

Genes annotated directly (3):
- PRKCSH (PRKCSH beta subunit of glucosidase II): involved in, IBA; IEA
- MET (MET proto-oncogene, receptor tyrosine kinase): involved in, IBA
- GFER: involved in, IBA; IEA

Genes annotated directly: involved in, IEA (10):
- LSR (lipolysis stimulated lipoprotein receptor)
- RELA (RELA proto-oncogene, NF-kB subunit)
- PROX1 (prospero homeobox 1)
- CDK5RAP3 (CDK5 regulatory subunit associated protein 3)
- ATF2 (activating transcription factor 2)
- CITED2 (Cbp/p300 interacting transactivator with Glu/Asp rich carboxy-terminal domain 2)
- COBL (cordon-bleu WH2 repeat protein)
- HNF1A (HNF1 homeobox A)
- HNF1B (HNF1 homeobox B)
- PKD2 (polycystin 2, transient receptor potential cation channel)

Further genes annotated to more specific terms (9):
CCDC40, CEBPB, DNAAF1, E2F7, E2F8, IL6, NPHP3, PCK1, PCK2

GO term: liver development
The process whose specific outcome is the progression of the liver over time, from its formation to the mature structure. The liver is an exocrine gland which secretes bile and functions in metabolism of protein and carbohydrate and fat, synthesizes substances involved in the clotting of the blood, synthesizes vitamin A, detoxifies poisonous substances, stores glycogen, and breaks down worn-out erythrocytes.
Identifier: GO:0001889
Parent terms: is a gland development; part of hepaticobiliary system development
Child terms with annotated genes: hepatocyte differentiation (5); determination of liver left/right asymmetry (4); liver regeneration (2)
